Disease: autosomal dominant polycystic kidney disease
Species: Saccharomyces cerevisiae S288C
Database: Alliance of Genome Resources disease annotations
Description: A polycystic kidney disease characterized by the presence of multiple cysts located in the kidney resulting from ciliopathy that disrupts the function of primary cilium, inherited in an autosomal dominant fashion.
Identifier: DOID:898
Synonyms: ADPKD; adult polycystic kidney disease; congenital biliary ectasias
Parent terms: is a autosomal dominant disease; is a polycystic kidney disease
Child terms with annotated genes: polycystic kidney disease 6 (1); polycystic kidney disease 7 (1); polycystic kidney disease 3 (1)
Evidence codes: IEA electronic annotation; ISS sequence or structural similarity

Associated genes (4):
- TOR1 (phosphatidylinositol kinase-related protein kinase TOR1): implicated via orthology, IEA based on MTOR (Hsa)
- ERV1 (flavin-linked sulfhydryl oxidase): implicated, ISS based on GFER (Hsa) PMID:8575761
- TOR2 (phosphatidylinositol kinase-related protein kinase TOR2): implicated via orthology, IEA based on MTOR (Hsa)
- YPK3 (putative protein kinase YPK3): marker via orthology, IEA based on Rps6kb1 (Rno)

Further genes annotated to more specific terms (3):
ALG5 ROT2 SCJ1
